Phenotype: resistance to chemicals: decreased (glyoxal)
Species: Saccharomyces cerevisiae S288C
Database: Saccharomyces Genome Database phenotype annotations
Parent terms: is a resistance to chemicals: decreased

Genes whose perturbation gives this phenotype (254):
- AAT2: null, homozygous diploid, systematic mutation set PMID:22384333
- ADK1: null, homozygous diploid, systematic mutation set PMID:22384333
- AGE1: null, homozygous diploid, systematic mutation set PMID:22384333
- AIM26: null, homozygous diploid, systematic mutation set PMID:22384333
- AIM29: null, homozygous diploid, systematic mutation set PMID:22384333
- AKR1: null, homozygous diploid, systematic mutation set PMID:22384333
- ALD6: null, homozygous diploid, systematic mutation set PMID:22384333
- ANP1: null, homozygous diploid, systematic mutation set PMID:22384333
- ANY1: null, homozygous diploid, systematic mutation set PMID:22384333
- APL6 (AP-3 complex subunit beta): null, homozygous diploid, systematic mutation set PMID:22384333
- APM3 (Apm3p): null, homozygous diploid, systematic mutation set PMID:22384333
- APS3: null, homozygous diploid, systematic mutation set PMID:22384333
- ARO2: null, homozygous diploid, systematic mutation set PMID:22384333
- ARO9: null, homozygous diploid, systematic mutation set PMID:22384333
- ARP1: null, homozygous diploid, systematic mutation set PMID:22384333
- ATG3: null, homozygous diploid, systematic mutation set PMID:22384333
- ATG36: null, homozygous diploid, systematic mutation set PMID:22384333
- ATG41: null, homozygous diploid, systematic mutation set PMID:22384333
- AYR1: null, homozygous diploid, systematic mutation set PMID:22384333
- BCK1: null, homozygous diploid, systematic mutation set PMID:22384333
- BEM2 (GTPase-activating protein BEM2): null, homozygous diploid, systematic mutation set PMID:22384333
- BEM3: null, homozygous diploid, systematic mutation set PMID:22384333
- BMT5: null, homozygous diploid, systematic mutation set PMID:22384333
- BNI1: null, homozygous diploid, systematic mutation set PMID:22384333
- BUD6: null, homozygous diploid, systematic mutation set PMID:22384333
- BUL1: null, homozygous diploid, systematic mutation set PMID:22384333
- CAD1: null, homozygous diploid, systematic mutation set PMID:22384333
- CBP6: null, homozygous diploid, systematic mutation set PMID:22384333
- CHA1: null, homozygous diploid, systematic mutation set PMID:22384333
- CHA4: null, homozygous diploid, systematic mutation set PMID:22384333
- CLA4: null, homozygous diploid, systematic mutation set PMID:22384333
- COQ1: null, homozygous diploid, systematic mutation set PMID:22384333
- COX5B: null, homozygous diploid, systematic mutation set PMID:22384333
- CSF1 (Csf1p): null, homozygous diploid, systematic mutation set PMID:22384333
- CWH43: null, homozygous diploid, systematic mutation set PMID:22384333
- CYC2: null, homozygous diploid, systematic mutation set PMID:22384333
- CYK3: null, homozygous diploid, systematic mutation set PMID:22384333
- DAL82: null, homozygous diploid, systematic mutation set PMID:22384333
- DAT1: null, homozygous diploid, systematic mutation set PMID:22384333
- DBF2: null, homozygous diploid, systematic mutation set PMID:22384333
- DFP4: null, homozygous diploid, systematic mutation set PMID:22384333
- DIP5: null, homozygous diploid, systematic mutation set PMID:22384333
- DOA4: null, homozygous diploid, systematic mutation set PMID:22384333
- DUF1: null, homozygous diploid, systematic mutation set PMID:22384333
- ECM22: null, homozygous diploid, systematic mutation set PMID:22384333
- ECM25: null, homozygous diploid, systematic mutation set PMID:22384333
- ECM30: null, homozygous diploid, systematic mutation set PMID:22384333
- ELO2: null, homozygous diploid, systematic mutation set PMID:22384333
- ENV11: null, homozygous diploid, systematic mutation set PMID:22384333
- FAR1: null, homozygous diploid, systematic mutation set PMID:22384333
- FBP26: null, homozygous diploid, systematic mutation set PMID:22384333
- FIG4: null, homozygous diploid, systematic mutation set PMID:22384333
- FKH2: null, homozygous diploid, systematic mutation set PMID:22384333
- FPR1: null, homozygous diploid, systematic mutation set PMID:22384333
- FYV10: null, homozygous diploid, systematic mutation set PMID:22384333
- GID8: null, homozygous diploid, systematic mutation set PMID:22384333
- GIP3: null, homozygous diploid, systematic mutation set PMID:22384333
- GIS3: null, homozygous diploid, systematic mutation set PMID:22384333
- GLN3: null, homozygous diploid, systematic mutation set PMID:22384333
- GLO1: null, homozygous diploid, systematic mutation set PMID:22384333
- GPM2: null, homozygous diploid, systematic mutation set PMID:22384333
- GPP1: null, homozygous diploid, systematic mutation set PMID:22384333
- GTR1: null, homozygous diploid, systematic mutation set PMID:22384333
- GTR2: null, homozygous diploid, systematic mutation set PMID:22384333
- GYP6: null, homozygous diploid, systematic mutation set PMID:22384333
- GZF3 (Gzf3p): null, homozygous diploid, systematic mutation set PMID:22384333
- HAL9 (Hal9p): null, homozygous diploid, systematic mutation set PMID:22384333
- HEM25: null, homozygous diploid, systematic mutation set PMID:22384333
- HFA1 (acetyl-CoA carboxylase HFA1): null, homozygous diploid, systematic mutation set PMID:22384333
- HIS5: null, homozygous diploid, systematic mutation set PMID:22384333
- HOG1: null, homozygous diploid, systematic mutation set PMID:22384333
- HOM6: null, homozygous diploid, systematic mutation set PMID:22384333
- HOS4: null, homozygous diploid, systematic mutation set PMID:22384333
- HSP150 (heat shock protein HSP150): null, homozygous diploid, systematic mutation set PMID:22384333
- IDP1: null, homozygous diploid, systematic mutation set PMID:22384333
- IMP21: null, homozygous diploid, systematic mutation set PMID:22384333
- INO1: null, homozygous diploid, systematic mutation set PMID:22384333
- INP51: null, homozygous diploid, systematic mutation set PMID:22384333
- IRA2: null, homozygous diploid, systematic mutation set PMID:22384333
- ISW2: null, homozygous diploid, systematic mutation set PMID:22384333
- ITC1: null, homozygous diploid, systematic mutation set PMID:22384333
- JEM1: null, homozygous diploid, systematic mutation set PMID:22384333
- JIP4: null, homozygous diploid, systematic mutation set PMID:22384333
- JNM1: null, homozygous diploid, systematic mutation set PMID:22384333
- KAR4: null, homozygous diploid, systematic mutation set PMID:22384333
- KAR9: null, homozygous diploid, systematic mutation set PMID:22384333
- KCH1: null, homozygous diploid, systematic mutation set PMID:22384333
- LAP3: null, homozygous diploid, systematic mutation set PMID:22384333
- LAT1: null, homozygous diploid, systematic mutation set PMID:22384333
- LDB19: null, homozygous diploid, systematic mutation set PMID:22384333
- LHS1: null, homozygous diploid, systematic mutation set PMID:22384333
- LST4: null, homozygous diploid, systematic mutation set PMID:22384333
- LST7: null, homozygous diploid, systematic mutation set PMID:22384333
- LTE1: null, homozygous diploid, systematic mutation set PMID:22384333
- MAY24: null, homozygous diploid, systematic mutation set PMID:22384333
- MCK1: null, homozygous diploid, systematic mutation set PMID:22384333
- MDM36: null, homozygous diploid, systematic mutation set PMID:22384333
- MEH1: null, homozygous diploid, systematic mutation set PMID:22384333
- MET32: null, homozygous diploid, systematic mutation set PMID:22384333
- MFM1: null, homozygous diploid, systematic mutation set PMID:22384333
- MGR2: null, homozygous diploid, systematic mutation set PMID:22384333
- MIG1: null, homozygous diploid, systematic mutation set PMID:22384333
- MKS1: null, homozygous diploid, systematic mutation set PMID:22384333
- MNN11: null, homozygous diploid, systematic mutation set PMID:22384333
- MOT3: null, homozygous diploid, systematic mutation set PMID:22384333
- MPD2: null, homozygous diploid, systematic mutation set PMID:22384333
- MRPL13: null, homozygous diploid, systematic mutation set PMID:22384333
- MRPL16 (mitochondrial 54S ribosomal protein uL16m MRPL16): null, homozygous diploid, systematic mutation set PMID:22384333
- MRX15: null, homozygous diploid, systematic mutation set PMID:22384333
- MTC1: null, homozygous diploid, systematic mutation set PMID:22384333
- MTC4: null, homozygous diploid, systematic mutation set PMID:22384333
- MUM2: null, homozygous diploid, systematic mutation set PMID:22384333
- NAB6: null, homozygous diploid, systematic mutation set PMID:22384333
- NAT1: null, homozygous diploid, systematic mutation set PMID:22384333
- NNF2: null, homozygous diploid, systematic mutation set PMID:22384333
- NOP6: null, homozygous diploid, systematic mutation set PMID:22384333
- NPR3: null, homozygous diploid, systematic mutation set PMID:22384333
- NPT1: null, homozygous diploid, systematic mutation set PMID:22384333
- NRG1: null, homozygous diploid, systematic mutation set PMID:22384333
- NTH1: null, homozygous diploid, systematic mutation set PMID:22384333
- OST6: null, homozygous diploid, systematic mutation set PMID:22384333
- OXR1: null, homozygous diploid, systematic mutation set PMID:22384333
- PAA1: null, homozygous diploid, systematic mutation set PMID:22384333
- PAR32 (Par32p): null, homozygous diploid, systematic mutation set PMID:22384333
- PBS2: null, homozygous diploid, systematic mutation set PMID:22384333
- PDA1: null, homozygous diploid, systematic mutation set PMID:22384333
- PDB1: null, homozygous diploid, systematic mutation set PMID:22384333
- PDE2: null, homozygous diploid, systematic mutation set PMID:22384333
- PDP3: null, homozygous diploid, systematic mutation set PMID:22384333
- PEA2: null, homozygous diploid, systematic mutation set PMID:22384333
- PET123: null, homozygous diploid, systematic mutation set PMID:22384333
- PEX1: null, homozygous diploid, systematic mutation set PMID:22384333
- PEX10: null, homozygous diploid, systematic mutation set PMID:22384333
- PEX13: null, homozygous diploid, systematic mutation set PMID:22384333
- PEX14: null, homozygous diploid, systematic mutation set PMID:22384333
- PEX17: null, homozygous diploid, systematic mutation set PMID:22384333
- PEX19: null, homozygous diploid, systematic mutation set PMID:22384333
- PEX3: null, homozygous diploid, systematic mutation set PMID:22384333
- PEX4: null, homozygous diploid, systematic mutation set PMID:22384333
- PEX6: null, homozygous diploid, systematic mutation set PMID:22384333
- PFK26: null, homozygous diploid, systematic mutation set PMID:22384333
- PHO80: null, homozygous diploid, systematic mutation set PMID:22384333
- PIM1: null, homozygous diploid, systematic mutation set PMID:22384333
- PIN2: null, homozygous diploid, systematic mutation set PMID:22384333
- PIN4: null, homozygous diploid, systematic mutation set PMID:22384333
- POP2: null, homozygous diploid, systematic mutation set PMID:22384333
- POR2: null, homozygous diploid, systematic mutation set PMID:22384333
- POT1: null, homozygous diploid, systematic mutation set PMID:22384333
- PPH3: null, homozygous diploid, systematic mutation set PMID:22384333
- PPZ1: null, homozygous diploid, systematic mutation set PMID:22384333
- PRO1: null, homozygous diploid, systematic mutation set PMID:22384333
- PSP2: null, homozygous diploid, systematic mutation set PMID:22384333
- PSY4: null, homozygous diploid, systematic mutation set PMID:22384333
- PTC2 (type 2C protein phosphatase PTC2): null, homozygous diploid, systematic mutation set PMID:22384333
- PTM1: null, homozygous diploid, systematic mutation set PMID:22384333
- PXP2: null, homozygous diploid, systematic mutation set PMID:22384333
- PYP1: null, homozygous diploid, systematic mutation set PMID:22384333
- QRI5: null, homozygous diploid, systematic mutation set PMID:22384333
- RCE1: null, homozygous diploid, systematic mutation set PMID:22384333
- RDS2: null, homozygous diploid, systematic mutation set PMID:22384333
- REE1: null, homozygous diploid, systematic mutation set PMID:22384333
- REG1: null, homozygous diploid, systematic mutation set PMID:22384333
- REH1: null, homozygous diploid, systematic mutation set PMID:22384333
- RFU1: null, homozygous diploid, systematic mutation set PMID:22384333
- RHO2: null, homozygous diploid, systematic mutation set PMID:22384333
- ROX1 (Rox1p): null, homozygous diploid, systematic mutation set PMID:22384333
- RPE1: null, homozygous diploid, systematic mutation set PMID:22384333
- RPI1: null, homozygous diploid, systematic mutation set PMID:22384333
- RPL34B: null, homozygous diploid, systematic mutation set PMID:22384333
- RPS25A: null, homozygous diploid, systematic mutation set PMID:22384333
- RTC1: null, homozygous diploid, systematic mutation set PMID:22384333
- RTT103: null, homozygous diploid, systematic mutation set PMID:22384333
- SAP155: null, homozygous diploid, systematic mutation set PMID:22384333
- SGN1: null, homozygous diploid, systematic mutation set PMID:22384333
- SHE1: null, homozygous diploid, systematic mutation set PMID:22384333
- SHE4: null, homozygous diploid, systematic mutation set PMID:22384333
- SKN7: null, homozygous diploid, systematic mutation set PMID:22384333
- SLH1 (RNA helicase): null, homozygous diploid, systematic mutation set PMID:22384333
- SLM1: null, homozygous diploid, systematic mutation set PMID:22384333
- SMI1: null, homozygous diploid, systematic mutation set PMID:22384333
- SMU2: null, homozygous diploid, systematic mutation set PMID:22384333
- SNF1: null, homozygous diploid, systematic mutation set PMID:22384333
- SNF4: null, homozygous diploid, systematic mutation set PMID:22384333
- SOP4: null, homozygous diploid, systematic mutation set PMID:22384333
- SPA2: null, homozygous diploid, systematic mutation set PMID:22384333
- SQS1: null, homozygous diploid, systematic mutation set PMID:22384333
- SRF1: null, homozygous diploid, systematic mutation set PMID:22384333
- SSD1: null, homozygous diploid, systematic mutation set PMID:22384333
- SSK1: null, homozygous diploid, systematic mutation set PMID:22384333
- SSK2: null, homozygous diploid, systematic mutation set PMID:22384333
- SSO1: null, homozygous diploid, systematic mutation set PMID:22384333
- SSO2: null, homozygous diploid, systematic mutation set PMID:22384333
- STB2: null, homozygous diploid, systematic mutation set PMID:22384333
- STB5: null, homozygous diploid, systematic mutation set PMID:22384333
- STV1: null, homozygous diploid, systematic mutation set PMID:22384333
- SUM1: null, homozygous diploid, systematic mutation set PMID:22384333
- SWI5: null, homozygous diploid, systematic mutation set PMID:22384333
- TDA3: null, homozygous diploid, systematic mutation set PMID:22384333
- TDA5: null, homozygous diploid, systematic mutation set PMID:22384333
- TDH3: null, homozygous diploid, systematic mutation set PMID:22384333
- THR1: null, homozygous diploid, systematic mutation set PMID:22384333
- TIM18: null, homozygous diploid, systematic mutation set PMID:22384333
- TKL1: null, homozygous diploid, systematic mutation set PMID:22384333
- TMA108: null, homozygous diploid, systematic mutation set PMID:22384333
- TMN3: null, homozygous diploid, systematic mutation set PMID:22384333
- TOM5: null, homozygous diploid, systematic mutation set PMID:22384333
- TOM7: null, homozygous diploid, systematic mutation set PMID:22384333
- TOR1: null, classical genetics, fructose containing media, no hormetic response at any glyoxal concentration; fructose grown yeast reproductive ability was sev PMID:32231465; null, classical genetics, glucose containing media, peak hormetic response at 5 mM glyoxal; yeast reproductive ability decreased with increasing concent PMID:32231465
- TOR2: null, classical genetics, glucose containing media, peak hormetic response at 5 mM glyoxal; yeast reproductive ability decreased with increasing concent PMID:32231465
- TPK1: null, homozygous diploid, systematic mutation set PMID:22384333
- TPK2: null, homozygous diploid, systematic mutation set PMID:22384333
- TRM1: null, homozygous diploid, systematic mutation set PMID:22384333
- UBC8: null, homozygous diploid, systematic mutation set PMID:22384333
- UBP7: null, homozygous diploid, systematic mutation set PMID:22384333
- URA2: null, homozygous diploid, systematic mutation set PMID:22384333
- URA4 (dihydroorotase): null, homozygous diploid, systematic mutation set PMID:22384333
- URE2: null, homozygous diploid, systematic mutation set PMID:22384333
- VAC14: null, homozygous diploid, systematic mutation set PMID:22384333
- VHS2: null, homozygous diploid, systematic mutation set PMID:22384333
- VOA1: null, homozygous diploid, systematic mutation set PMID:22384333
- WSC2: null, homozygous diploid, systematic mutation set PMID:22384333
- YAP1: null, homozygous diploid, systematic mutation set PMID:22384333
- YAP3: null, homozygous diploid, systematic mutation set PMID:22384333
- YBR027C: null, homozygous diploid, systematic mutation set PMID:22384333
- YBR197C: null, homozygous diploid, systematic mutation set PMID:22384333
- YCK3: null, homozygous diploid, systematic mutation set PMID:22384333
- YDJ1: null, homozygous diploid, systematic mutation set PMID:22384333
- YDL118W: null, homozygous diploid, systematic mutation set PMID:22384333
- YDL172C: null, homozygous diploid, systematic mutation set PMID:22384333
- YDR149C: null, homozygous diploid, systematic mutation set PMID:22384333
- YDR249C: null, homozygous diploid, systematic mutation set PMID:22384333
- YER068C-A: null, homozygous diploid, systematic mutation set PMID:22384333
- YER084W: null, homozygous diploid, systematic mutation set PMID:22384333
- YGL152C: null, homozygous diploid, systematic mutation set PMID:22384333
- YGR228W: null, homozygous diploid, systematic mutation set PMID:22384333
- YGR237C: null, homozygous diploid, systematic mutation set PMID:22384333
- YGR259C: null, homozygous diploid, systematic mutation set PMID:22384333
- YHL005C: null, homozygous diploid, systematic mutation set PMID:22384333
- YIL165C: null, homozygous diploid, systematic mutation set PMID:22384333
- YIM1: null, homozygous diploid, systematic mutation set PMID:22384333
- YJL120W: null, homozygous diploid, systematic mutation set PMID:22384333
- YJL211C: null, homozygous diploid, systematic mutation set PMID:22384333
- YJR142W: null, homozygous diploid, systematic mutation set PMID:22384333
- YKL033W-A: null, homozygous diploid, systematic mutation set PMID:22384333
- YLR236C: null, homozygous diploid, systematic mutation set PMID:22384333
- YLR252W: null, homozygous diploid, systematic mutation set PMID:22384333
- YLR345W: null, homozygous diploid, systematic mutation set PMID:22384333
- YML090W: null, homozygous diploid, systematic mutation set PMID:22384333
- YMR172C-A: null, homozygous diploid, systematic mutation set PMID:22384333
- YNL324W: null, homozygous diploid, systematic mutation set PMID:22384333
- YOR097C: null, homozygous diploid, systematic mutation set PMID:22384333
- YOR170W: null, homozygous diploid, systematic mutation set PMID:22384333
- YPL247C: null, homozygous diploid, systematic mutation set PMID:22384333
- YPR064W (uncharacterized protein): null, homozygous diploid, systematic mutation set PMID:22384333
